amygdala
Rattus norvegicus, TISSUES (Jensen lab), experiments channel; confidence from 1 to 5

The one of the four basal ganglia in each cerebral hemisphere that is part of the limbic system and consists of an almond-shaped mass of gray matter in the anterior extremity of the temporal lobe.

Identifier: BTO:0001042
Parent terms: is a basal ganglion; part of limbic system; part of temporal lobe; part of avian pallium
Child terms with annotated genes: central amygdaloid nucleus (2961)
Aspect: BrendaTissueOBO
Further genes annotated only to more specific terms: 1590

Genes annotated directly (2):
- Palm2akap2 (PALM2 and AKAP2 fusion): confidence 1, Array | confidence 0, Array
- Prl8a4 (prolactin family 8, subfamily A, member 4): confidence 0, Array | confidence 1, Array

Genes annotated directly: confidence 0, Array (896):
A0A0G2JT44_RAT, A0A0G2K8N2_RAT, Abcb11, Abcc8, Acaa1a, Acadm, Acads, Acap1, Ackr5, Acot2, Acsm3, Acvr1, Acvr2a, Acy1, Adam3, Adar, Adcy5, Adcy8, Adcyap1r1, Adora2b, Adra1d, Adra2a, Adrb2, Agtr2, Akap4,
Akap5, Akirin2, Akp3, Akr1c3, Akt2, Akt3, Aldh1a7, Aldh3a1, Aldh5a1, Alox5ap, Alpi, Amacr, Ambp, Ampd1, Ampd3, Andpro, Anpep, Anxa3, Anxa4, Aoc1, Apba1, Apba3, Apbb2, Apbb3, Apoa1,
Apoa4, Apoh, Aqp1, Aqp3, Arf2, Arhgef7, Arnt, Arnt2, Arr3, Arrdc1, Asgr1, Asic1, Asns, Ass1, Atf3, Atic, Atp12a, Atp2a3, Atp2b4, Atp4a, Atp4b, Avp, Avpr2, Axin2, B3galt5,
B4galt1, Bak1, Barhl2, Bbip1, Bckdk, Bdh1, Bdkrb1, Bend3, Bhlha15, Bmp2, Bmp3, Bmp6, Bmp7, Bmpr1a, Bok, Bpifb4, Brca1, Bub1b, Bud13, C1s, C3, C3ar1, C4bpa, C4bpb, C5ar1,
Cacna1s, Cadm1, Calca, Calcr, Calcrl, Camk2a, Camk2g, Capg, Capn3, Cars2, Cartpt, Cask, Casz1, Catsper2, Cav3, Cbfa2t2, Cblif, Cbs, Ccdc117, Cckar, Cckbr, Ccl11, Ccl2, Ccl20, Ccl3,
Ccnb1, Ccnc, Cd14, Cd1d1, Cd2, Cd247, Cd38, Cd3g, Cd5, Cd55, Cdc42ep3, Cdcp1, Cdh16, Cdh17, Cdk5r1, Cdkn1a, Cenpw, Cep104, Cep78, Cerkl, Cfp, Cga, Chd6, Chdh, Chl1,
Chp1, Chrd, Chrm1, Chrm2, Chrm4, Chrm5, Chrna4, Chrna6, Chrnb4, Ciapin1, Cit, Clba1, Clcn5, Clcnka, Cldn3, Clec4f, Clk3, Clrn3, Cma1, Cnga1, Cnga3, Cnppd1, Cntfr, Cntn1, Cntn4,
Cntn6, Col10a1, Col2a1, Col4a5, Cox8b, Cpg1, Cpt2, Creb1, Crh, Crhr1, Crk, Crlf2, Cryaa, Cs, Csap1, Csf1r, Csn3, Cst8, Cth, Ctla4, Ctrc, Ctsc, Ctse, Ctsk, Cwc25,
Cwf19l2, Cyp17a1, Cyp1a1, Cyp1a2, Cyp24a1, Cyp2b3, Cyp2c11, Cyp2c23, Cyp2c6, Cyp2g1, Cyp4a8, Cyp4f4, Cyp7a1, Cyss, Cyth1, D4AED7_RAT, Dab2, Dapk2, Dcaf11, Dcc, Dck, Ddr2, Ddx21, Dedd, Dennd3,
Dhrs7b, Dhrs7c, Dio2, Dlc1, Dlg2, Dlg3, Dll1, Dlx5, Dmgdh, Dnah8, Dock8, Dpep1, Dpp4, Dpyd, Ednra, Eef2k, Efna1, Egfl7, Egfr, Egln3, Egr2, Egr4, Ehf, Eif2ak1, Eif4e2,
Enpp3, Entpd2, Epo, Erbb3, Erbb4, Espn, Esr2, Etnk2, Exoc6, Exoc7, F1LW26_RAT, F2, Fabp1, Fabp4, Fabp9, Fas, Fblim1, Fbp2, Fbxo30, Fcer1a, Fev, Fez2, Fgb, Fgf1, Fgf2,
Fgf5, Fgf9, Fgfr1op2, Fgg, Fmo1, Fmod, Fmr1, Fos, Foxa3, Foxo1, Frmd6, Fshb, Fshr, Fstl1, Fxyd2, Fzd1, Gabra2, Gabrb3, Galnt6, Gbp2, Gch1, Gchfr, Gclc, Gcnt1, Gfer,
Gfi1, Gfra1, Ggt1, Gipr, Gja1, Gja3, Gja4, Gja5, Gjb5, Gjd2, Gk, Glra3, Glyatl2, Gna12, Gnb4, Gne, Gosr2, Gpc2, Gpr12, Gpt, Gpx7, Grifin, Grik1, Grin2a, Grin2b,
Grin2d, Grm2, Gsr, Gsta3, Gtf2f2, Guca2b, Gucy1b2, Gulp1, Gusb, Gzmbl2, Gzmk, Gzmn, Hal, Hand2, Hao2, Hap1, Havcr1, Hba-a1, Hbegf, Hbg1, Hcn1, Heatr5a, Hes1, Hes5, Hfe,
Hint1, Hip1, Hipk3, Hivep1, Hk2, Hmgb2, Hmgcs2, Hmox1, Hnrnpm, Homer2, Homer3, Hpcal1, Hpd, Hpgds, Hps3, Hr, Hsd17b1, Hsd17b10, Hsd17b13, Hsd3b5, Hsd3b7, Hspb2, Htr1b, Htr1f, Htr2a,
Htr2c, Htr4, Htr5a, Htr5b, Hyal2, Iars1, Ifng, Ifngr1, Igf2r, Igfals, Igll1, Igsf6, Il1rap, Il2, Il3, Il6, Il6r, Il6st, Il7, Il9, Il9r, Inha, Inhba, Ireb2, Irs1,
Irs2, Isl1, Isoc2b, Jak1, Jak3, Kcnab1, Kcnab3, Kcnb1, Kcnb2, Kcnc3, Kcne1, Kcnf1, Kcng1, Kcnh2, Kcnh8, Kcnj1, Kcnj13, Kcnj14, Kcnj16, Kcnj6, Kcnj9, Kcnk3, Kcnmb1, Kcns1, Kcns3,
Kcnt1, Kdm3a, Kiaa0040, Kif1c, Kit, Kitlg, Klhl18, Klhl41, Klk1, Klk1c10, Klk1c12, Klra22, Klrb1a, Klrc1, Klrc2, Klrg1, Klrk1, Kng1, Krt14, Krt18, Krt19, Kyat1, L3mbtl3, Lama1, Lamb2,
Laptm4a, Lat, Lbr, Lcat, Lck, Lcorl, Ldlr, Ldlrad1, Lenep, Lgals1, Lgals3, Lgals9, Lgr4, Lhb, Lif, Limk2, Lin7c, Lipc, Lipe, Lman1, Lmna, Lmnb1, LOC100909593, LOC100910178, LOC100910798,
LOC103689933, Lrfn4, Lrp2, Lta, Ltbp1, Ltbp2, Lum, Ly6c, Lypd8l1, Lyve1, Madcam1, Mafk, Magi1, Magt1, Man2a1, Map3k3, Map3k8, Map4k1, Marchf6, Mas1, Maz, Mbl1, Mbtps2, Mcm5, Mcm6,
Meioc, Metrnl, Mfng, Mgat2, Mgat5, Mgmt, Mkrn2, Mme, Mmp16, Mmp2, Mmp7, Mmrn1, Mpdz, Mplkip, Mpp3, Mpst, Mrto4, Mtfr1, Mtr, Muc1, Muc13, Muc2, Myc, Mycn, Myh6,
Myh7, Myh9, Myl1, Myl2, Myl3, Myl4, Myl7, Myo1b, Myo1e, Myog, Naa16, Nab1, Ndufs1, Neb, Neo1, Neurl3, Neurod1, Ngf, Ngfr, Nipal2, Nkiras2, Nlgn1, Nlrp6, Nme6, Nos1,
Nox4, Nppc, Npr3, Npy1r, Npy5r, Nr0b2, Nr2f2, Nr4a3, Nrg2, Nrk, Nrp1, Nsdhl, Nthl1, Nup107, Nup37, Nup50, Nup54, Oas1b, Ocm, Ogt, Olr59, Oplah, Opn1mw, Oprk1, Oprpn,
Or10al5b, Or4c52, Otc, Oxtr, P2rx3, P2rx6, P2ry1, P3h4, Pacsin2, Padi3, Pah, Pank2, Patj, Pawr, Pax4, Pcbd1, Pcdhb12, Pcsk1, Pcsk5, Pdcd2, Pde1c, Pde3b, Pde7a, Pdgfa, Pdhx,
Pdlim5, Pdp2, Pfkfb3, Pfkfb4, Pgam2, Pgap2, Pgm3, Pgr, Phf12, Phkg1, Phox2a, Pigl, Pik3c3, Pip, Pitx2, Pkib, Pkn2, Pla2g2c, Plaur, Plcb3, Plcd4, Pld2, Pln, Polr2a, Pou1f1,
Pou2f1, Pou2f3, Ppat, Ppig, Ppox, Ppp1r13l, Ppp1r15a, Ppp1r36, Ppp2r2c, Ppp3r2, Prb3, Prkca, Prkch, Prkd3, Prl6a1, Prm2, Pros1, Prss22, Prss35, Psen2, Psg19, Psip1, Psmb9, Psmd10, Psme4,
Ptger3, Ptgfr, Ptgfrn, Ptgr3, Ptgs2, Ptpn21, Ptpn3, Purb, Pygl, Rab27a, Rab34, Rab38, Rab3ip, Rabep2, Rabggta, Ranbp3, Rapgef3, Rasl11a, Rassf5, Rbbp9, Rbp2, Rdh7, Reg1a, Renbp, Rgn,
Rgs19, Rgs22, Rhbdl1, Rhd, Rho, Ripk3, Rnf4, Rock1, Rock2, Rom1, Rpa2, Rpe65, Rph3a, Rph3al, Rplp1l3, Rps6kb1, RT1-Da, Rup2, S100a4, S100a8, S100g, S1pr1, S1pr2, Sack1f, Sag,
Sardh, Scarb2, Scgb1c1, Scgb2a1, Scn11a, Scn2b, Scn4a, Scn7a, Scn8a, Sdc1, Sdc2, Sele, Sell, Septin4, Serpina1, Serpina4, Serpinb2, Serpinb3a, Serpind1, Sftpa1, Sgk2, Sh2b3, Sh3gl1, Shank1, Shank2,
Shox2, Sin3b, Skic2, Skida1, Slbp, Slc10a2, Slc12a1, Slc12a3, Slc13a3, Slc14a1, Slc14a2, Slc15a1, Slc15a4, Slc18a2, Slc19a1, Slc1a6, Slc20a2, Slc22a1, Slc22a5, Slc22a6, Slc23a3, Slc25a20, Slc25a30, Slc26a1, Slc28a2,
Slc29a1, Slc2a4, Slc2a5, Slc30a1, Slc30a2, Slc35a1, Slc35f6, Slc5a2, Slc6a12, Slc6a2, Slc6a5, Slc7a5, Slc9a1, Slc9a3, Slc9a4, Slco1a5, Slco1a8, Slco2a1, Slfn2, Slit1, Slit3, Slk, Smad1, Smad4, Smarca4,
Smc5, Smcp, Snap29, Snap91, Sncg, Socs2, Sox10, Sp1, Sp4, Spa17, Spam1, Spast, Spink3, Srd5a2, Srd5a3, Srgn, Sstr1, Sstr4, St18, St8sia1, St8sia4, Stambp, Star, Stard8, Stat3,
Stat5a, Stat5b, Stc1, Sts, Stx3, Stxbp5, Sult1b1, Sult1c3, Sult5a1, Suox, Svbp, Svil, Sycp3, Syk, Syngr2, Synpo, Sys1, Tacr1, Tacr3, Tardbp, Tbc1d2b, Tbl1xr1, Tdp1, Teddm1a, Tep1,
Tff3, Tgfbr1, Tgfbr2, Thbd, Thoc2, Timp1, Tle4, Tln1, Tlr4, Tlr7, Tmem120a, Tmem237, Tmigd1, Tmigd3, Tmtc3, Tnf, Tnfrsf1b, Tnfsf4, Tnni3, Tnnt2, Tnr, Tns1, Tpm2, Traf7, Trbv16,
Trh, Trib3, Trim23, Trip10, Trpc4, Trpv1, Tspan8, Tsx, Tubg1, Tulp1, Txnip, Tyms, Ube2e3, Uck2, Ucp3, Ugt2b1, Ugt2b35, Umod, Unc5b, Usf2, Utrn, Vamp5, Vav1, Vav2, Vcan,
Vipr1, Vldlr, Vom1r93, Vom2r18, Vom2r31, Vom2r50, Vps39, Vtn, Wdr31, Wdr62, Wee1, Wt1, Xdh, Xrcc5, Zc3hc1, Zdhhc5, Zfp111, Zfp292, Zfp354a, Zfp455, Zhx2

Genes annotated directly: confidence 1, Array (645):
Anxa2, Sh3gl2, Rpap2, Msh2, Atrn, Ide, Igfbp5, Ghr, Fn1, Nup88, Prkcd, Mims1, Sigmar1, M0RCC9_RAT, Rcn3, Cp, Top2a, Scgb1d2, Gal, Tmem101, Kifc3, Htr7, Bid, Uox, Col5a2,
Mrpl50, Rab4a, Fam135a, Afp, Slc9a2, Ints13, Ppip5k2, Defb1, Fcgrt, Col3a1, Spon1, Bckdha, Pde4a, Abcc1, Mapk12, Ptprf, Ankfy1, Cox6a2, Plec, Thop1, Ncoa4, Tmem214, Art2b, Ptpn6, Acp3,
Cptp, Cgm4, Cpsf4, Zfp692, Asah1, Agxt, Il13, Tagln, Pet100, Prlr, Cdc25b, Pfkfb2, Yipf3, Ate1, Actc1, Tns3, Nectin1, Loxl1, Myh11, Nup153, Nr3c2, Nubpl, Dspp, Hspb1, Pdcl,
Mrpl11, Hbe2, Gramd4, Itgb7, Dyrk1a, Lhcgr, Nr1d1, Grpca, Adcyap1, Gclm, Slc6a9, Cdk18, Tcf3, Pisd, Ppt2, Foxn3, Gpc1, Camk1, Folh1, Slc1a2, Cavin3, Alox15, Zfp423, Col8a1, Cps1,
Mmp11, Rsad2, Map6, Akap1, Pnlip, Padi4, Mms19, Rbm10, Nell1, Cyp26b1, Arhgap1, Slc4a7, Chka, Slc34a1, Hif1a, Med1, Chd2, Ddah1, Itgae, Ncaph2, Hnf4a, Agtr1b, Dpys, Vegfa, Mrpl44,
Parp2, Grik2, Errfi1, St6galnac3, Zmym3, Scgb1d4, Pik3r2, Pcsk7, Cd44, Kcnq3, Zp2, Slc16a1, Taf9b, Sycn, Pkn1, Igfbp2, Robo1, Camk4, Cd200, Sftpb, Rhoxf5, Grb10, Scaf4, C8b, Ces1c,
Nrxn3, Tg, Pnoc, Nat1, Cacna1c, Leo1, C1qc, Pdpn, Ret, Wdpcp, Doc2a, Kcna5, Stk24, Tars1, Mecr, Il1r1, Cspp1, Rara, Gpr15lg, Phb1, Tpd52l2, Aadat, Tbce, Gfra2, Aldob,
Hgf, Tpo, Rab4b, Vcam1, Apmap, Vgf, Zfp36, Ppp2r3a, Polr3a, Pmp22, Plpp2, Nrdc, Slc4a1, Bet1l, Pggt1b, Gabrd, Pla2g5, Picalm, Npr1, Fcgr2a, Cyp2e1, Fut2, Gpc3, Ormdl3, Vom2r53,
C19h19orf53, Itga7, Nat2, Itpr3, Rabif, Map1b, Phrf1, Bpifa2f, Vps45, Mybph, Glra1, Lox, Plaat3, Bcar1, Lyn, Prpmp5, Boc, Kcnj4, Dnmt1, Rprd2, Slc22a3, Smc4, Cd79b, Jag1, Cadps2,
Stat2, Ptprc, Ms4a2, Alas1, Olr1, Serpini2, Wiz, Kcnd3, Dusp1, Ss18, Pbsn, Kcna1, Kcna2, Grik4, Akr1c14, Pigf, Gabra3, Ccnd3, Wfdc1, L1cam, Nrg1, Zeb1, Smim12, Kcnj15, Kif13a,
Il4, Serpinh1, Fbxo38, Gpr176, Pld1, Irf1, Marchf8, Glra2, Fance, Mybbp1a, Il10, Sult2a1, Eif4e, Ubtf, Atg16l1, Maf, Zfp326, Col1a1, Jag2, Slc7a1, Dgkg, Ece1, Mgat1, Anxa1, Mmadhc,
Acadvl, Cyp4a1, Ppp1r10, Msx2, Il4r, Tshr, Asl, Pdlim3, Apoc3, Krt10, Map2k5, Pdlim1, Shc2, Rb1, Trhr, Fntb, Cnnm4, Rabgap1l, Acsl1, Eed, Scn2a, Emd, Septin8, Vwf, Aph1a,
Slc13a2, Bcl2l11, Gpam, Sart3, Bpifa2, Gstt2, Dync1i2, Slc12a4, Fga, Pcolce, Dnaja3, Slc27a1, Ugt1a1, St6gal1, Ptpn11, Plrg1, Ssbp1, Slc25a26, Adam17, Amelx, Arfgap1, Azgp1, F1LVL9_RAT, Nfyc, Gabra5,
Kalrn, Nol3, Kars1, Crem, Prss8, Gabra1, Kdr, Slc1a1, Bmal1, A2m, Hspa13, Safb, Chrm3, Fer, Faah, C1r, Pc, Pom121, Akip1, F10, Clps, Fut1, Tef, Amigo1, Ppard,
Sdhaf2, Mep1a, KACB_RAT, Nras, Prim2, Ocln, Prpsap2, Tnrc6b, Abcc9, Slc30a4, Pex6, Prl, Prl8a7, Acvr2b, Hsf1, Manea, Si, Ahsg, Ca4, Smad2, Pik3r1, Nos1ap, F1M7Z6_RAT, P2rx2, Ppp5c,
Cyp1b1, Insrr, Grk6, Tmpo, Znrf1, Capn8, Dnase1, Akr1c3l1, Gak, Nf2, Lep, Htt, Oxr1, Met, Glp1r, Wdfy1, ENSRNOP00000051312, Tgfbr3, Sec11a, Begain, Icam1, Serp1, Ptgir, Tnc, Ube2g2,
Il1a, Srd5a1, Rnase3, Cdk5rap3, Ubr1, Capza1, Tgoln2, Prmt7, Tgm4, Adcy2, Grip2, Eif2ak2, Semg1, Cd52, Mios, Trpc1, Ghrh, Actr2, Rnh1, Casp1, Fhip2b, Grin3a, Tmt1b, Ifitm10, Rgs8,
Scn9a, Ccdc141, Lss, Phgdh, Il12b, Creg1, Pfkfb1, P22k15, Rad23a, Cr1l, Kpnb1, Msn, Slc11a2, Hagh, Ptpn23, Tpbpa, Osbpl2, Nsf, Mtrf1l, Jak2, Cacna1a, Fasn, Ivl, Pip4p1, Ptprm,
Hdhd2, Chst10, Slc7a3, Klf4, Samd4b, Pzp2, Bicd2, Kcnj3, Frmd5, Bcl2l1, Eif4ebp1, Lrch4, Sh2b1, Slc8a1, Cox6c, Usp19, Oprm1, Tns2, Pold3, Stk38, Slc2a2, Ptpn2, Crhbp, Sema6b, Opcml,
Htr3a, Fryl, Slc17a1, RT1-S3, Pth1r, Afdn, Vat1, Cldn7, Cpsf7, Atosb, Ahr, Lrp3, Gipc1, Gip, Mapk8ip1, Apob, Sdc3, Nr2f6, Col11a1, Kcnh3, Adcy6, Alg10, Plaa, Tent4a, Hnmt,
Lepr, Helz, Phaf1, Fbxo21, Cast, Nog, Tgfb3, Arl4a, Cryba1, Gabrg2, Kcna4, Gabre, Dlgap1, Nos3, Mx2, Pdyn, LOC102546572, Slc6a3, Ptpra, Minpp1, Apc, Klf10, Gnrhr, Echs1, Spop,
Supt5h, Nexn, Cpz, Ugdh, Ptgs1, Ptbp1, Mvk, Hmgxb4, Ptpre, Gstk1, Il15, Akap11, Kcnn2, Pde4d, Tubgcp4, Slc3a1, Anxa6, Aldh2, Arhgef4, Acvr1c, Ralgapa1, Cyp27a1, Arc, Golgb1, Plpp1,
Vom2r75, Mta1, Tjp2, Pygm, Gnmt, Cox4i2, Sox13, Cxcr4, Yif1a, Ddost, C4h2orf68, Cmtm6, Atf2, Arl6ip6, Smn1, Sptlc1, Chordc1, Mpv17l, Tpm4, Tcf12, Sprr1a, Cpsf3, Scamp2, Clpb, Maco1,
Zfp580, Ugt2b, Mfsd12, Tmod2, Hmgcr, Plod3, Nos2, Bcl2, Ruvbl1, Vom1r97, Fgfr2, Exoc2, Kcnma1, Cd74, Cpt1b, Tbp, Nppa, Wasl, Fosl2, Pip4k2c, Tp53, Aftph, Spr, Rsph1, Abcb6,
Nek9, Spp2, Casp2, Rab33b, F2r, RT1-Ba, Trappc3, Mdm2, Ero1b, Pon1, Cyb5b, Nfyb, Mlst8, Anapc4, Grm7, Rfc1, Blvra, Gabra4, Emb, Atp1b2, Efemp1, Coxfa4l2, Crppa, Agtr1a, Klhl22,
Ccdc88c, Usp37, C7h22orf23, Asmt, Casp3, Gnrh1, Pias3, Gsk3b, Timm10b, Il1b, Myrf, Cd86, Slc27a2, Mcpt1l1, Ghsr, Bgn, Mylk2, Nfasc, Plagl1, Hnf1a

Genes annotated directly: confidence 3, Array (62):
- Actb (actin, beta)
- Apoe (apolipoprotein E)
- Atp1a2 (ATPase Na+/K+ transporting subunit alpha 2)
- Atp1b1 (ATPase Na+/K+ transporting subunit beta 1)
- Atp5f1b (ATP synthase F1 subunit beta)
- Atp5pf (ATP synthase peripheral stalk subunit F6)
- Atp6v0c (ATPase H+ transporting V0 subunit C)
- Atp6v1a (ATPase H+ transporting V1 subunit A)
- Bex3 (brain expressed X-linked 3)
- Cd81 (Cd81 molecule)
- Cdh22 (cadherin 22)
- Chgb (chromogranin B)
- Clta (clathrin, light chain A)
- Cpe (carboxypeptidase E)
- Ctss (cathepsin S)
- Eef1a1 (eukaryotic translation elongation factor 1 alpha 1)
- Flot1 (flotillin 1)
- Gad1 (glutamate decarboxylase 1)
- Glud1 (glutamate dehydrogenase 1)
- Glul (glutamate-ammonia ligase)
- Gnb1 (G protein subunit beta 1)
- Gosr1 (golgi SNAP receptor complex member 1)
- Igf1 (insulin-like growth factor 1)
- Map2 (microtubule-associated protein 2)
- Mapt (microtubule-associated protein tau)
- Mrfap1 (Morf4 family associated protein 1)
- mt-Co1 (cytochrome c oxidase I, mitochondrial)
- mt-Co2 (cytochrome c oxidase II, mitochondrial)
- mt-Cytb (cytochrome b, mitochondrial)
- mt-Nd1 (NADH dehydrogenase 1, mitochondrial)
- mt-Nd2 (NADH dehydrogenase 2, mitochondrial)
- Ndrg2 (NDRG family member 2)
- Ndufc2 (NADH:ubiquinone oxidoreductase subunit C2)
- Oaz2 (ornithine decarboxylase antizyme 2)
- Pgk1 (phosphoglycerate kinase 1)
- Ppp2r1a (protein phosphatase 2 scaffold subunit A alpha)
- Prkar1b (protein kinase cAMP-dependent type I regulatory subunit beta)
- Prnp (prion protein)
- Psap (prosaposin)
- Rac1 (Rac family small GTPase 1)
- Rpl23 (ribosomal protein L23)
- Rpl3 (ribosomal protein L3)
- Rpl4 (ribosomal protein L4)
- Rpl8 (ribosomal protein L8)
- Rps23 (ribosomal protein S23)
- Rps6 (ribosomal protein S6)
- Rps8 (ribosomal protein S8)
- Rtn1 (reticulon 1)
- Scg2 (secretogranin II)
- Sem1 (SEM1 26S proteasome subunit)
- Sod1 (superoxide dismutase 1)
- Sparcl1 (SPARC like 1)
- Spock2 (SPARC/osteonectin, cwcv and kazal like domains proteoglycan 2)
- Stmn1 (stathmin 1)
- Suclg1 (succinate-CoA ligase GDP/ADP-forming subunit alpha)
- Tomm20 (translocase of outer mitochondrial membrane 20)
- Tsc22d1 (TSC22 domain family, member 1)
- Tuba1a (tubulin, alpha 1A)
- Ywhab (tyrosine 3-monooxygenase/tryptophan 5-monooxygenase activation protein, beta)
- Ywhag (tyrosine 3-monooxygenase/tryptophan 5-monooxygenase activation protein, gamma)
- Ywhah (tyrosine 3-monooxygenase/tryptophan 5-monooxygenase activation protein, eta)
- Ywhaq (tyrosine 3-monooxygenase/tryptophan 5-monooxygenase activation protein, theta)

Genes annotated directly: confidence 2, Array (145):
- Gsk3a (glycogen synthase kinase 3 alpha)
- Rpl14 (ribosomal protein L14)
- Ptov1 (PTOV1, extended AT-hook containing adaptor protein)
- Gls (glutaminase)
- Rheb (Ras homolog, mTORC1 binding)
- Cngb1 (cyclic nucleotide gated channel subunit beta 1)
- Map1lc3a (microtubule-associated protein 1 light chain 3 alpha)
- Pigr (polymeric immunoglobulin receptor)
- Fnta (farnesyltransferase, CAAX box, subunit alpha)
- Hacd3 (3-hydroxyacyl-CoA dehydratase 3)
- Tex261 (testis expressed 261)
- Alb (albumin)
- Btg2 (BTG anti-proliferation factor 2)
- Hsp90b1 (heat shock protein 90 beta family member 1)
- Trim63 (tripartite motif containing 63)
- Sv2a (synaptic vesicle glycoprotein 2a)
- Ndn (necdin, MAGE family member)
- Copb2 (coat protein complex I subunit beta 2)
- Samd1 (sterile alpha motif domain containing 1)
- Scarb1 (scavenger receptor class B, member 1)
- Lamp1 (lysosome associated membrane protein 1)
- Cabin1 (calcineurin binding protein 1)
- Alcam (activated leukocyte cell adhesion molecule)
- Taf6 (TATA-box binding protein associated factor 6)
- Exoc3 (exocyst complex component 3)
- Abcd3 (ATP binding cassette subfamily D member 3)
- Dnm1 (dynamin 1)
- Sirpa (signal-regulatory protein alpha)
- Gnl3 (G protein nucleolar 3)
- Furin (furin (paired basic amino acid cleaving enzyme))
- Gaa (alpha glucosidase)
- Psme1 (proteasome activator subunit 1)
- Tubb2b (tubulin, beta 2B class IIb)
- F1LME6_RAT
- Camk2d (calcium/calmodulin-dependent protein kinase II delta)
- Psma2 (proteasome 20S subunit alpha 2)
- Morf4l2 (mortality factor 4 like 2)
- Pex14 (peroxisomal biogenesis factor 14)
- Nup62 (nucleoporin 62)
- Gng8 (G protein subunit gamma 8)
- Nptx2 (neuronal pentraxin 2)
- Stk39 (serine threonine kinase 39)
- Alpl (alkaline phosphatase, biomineralization associated)
- Adap1 (ArfGAP with dual PH domains 1)
- Pdgfra (platelet derived growth factor receptor alpha)
- Slc12a5 (solute carrier family 12 member 5)
- Myh3 (myosin heavy chain 3)
- Prdx1 (peroxiredoxin 1)
- Cd59b (CD59b molecule)
- Ndufb11 (NADH:ubiquinone oxidoreductase subunit B11)
- Ntf3 (neurotrophin 3)
- Bin1 (bridging integrator 1)
- Kif3c (kinesin family member 3C)
- Ldha (lactate dehydrogenase A)
- Syp (synaptophysin)
- Cd63 (Cd63 molecule)
- Vps33b (VPS33B, late endosome and lysosome associated)
- Elovl5 (ELOVL fatty acid elongase 5)
- Nfix (nuclear factor I X)
- Eif4g2 (eukaryotic translation initiation factor 4, gamma 2)
- Pam (peptidylglycine alpha-amidating monooxygenase)
- Ank3 (ankyrin 3)
- Tnfrsf21 (TNF receptor superfamily member 21)
- Mrpl3 (mitochondrial ribosomal protein L3)
- Vps33a (VPS33A core subunit of CORVET and HOPS complexes)
- Pitpnb (phosphatidylinositol transfer protein, beta)
- Eif5b (eukaryotic translation initiation factor 5B)
- Snd1 (staphylococcal nuclease and tudor domain containing 1)
- Kiaa0930 (KIAA0930 homolog)
- Srsf2 (serine and arginine rich splicing factor 2)
- Ino80e (INO80 complex subunit E)
- Cdc34 (cell division cycle 34, ubiquitin conjugating enzyme)
- Fabp7 (fatty acid binding protein 7)
- Bdnf (brain-derived neurotrophic factor)
- Tor1aip1 (torsin 1A interacting protein 1)
- Lrpap1 (LDL receptor related protein associated protein 1)
- Arf4 (ARF GTPase 4)
- Gnao1 (G protein subunit alpha o1)
- Flot2 (flotillin 2)
- Mrpl45 (mitochondrial ribosomal protein L45)
- Eno2 (enolase 2)
- Crygd (crystallin, gamma D)
- Tmed2 (transmembrane p24 trafficking protein 2)
- mt-Nd6 (NADH dehydrogenase 6, mitochondrial)
- Dis3l2 (DIS3-like 3'-5' exoribonuclease 2)
- Ins2 (insulin 2)
- Nalcn (sodium leak channel, non-selective)
- Nefh (neurofilament heavy chain)
- Psmd2 (proteasome 26S subunit ubiquitin receptor, non-ATPase 2)
- Gnai2 (G protein subunit alpha i2)
- Csde1 (cold shock domain containing E1)
- Vamp3 (vesicle-associated membrane protein 3)
- Atp6v0a1 (ATPase H+ transporting V0 subunit a1)
- Tprg1l (tumor protein p63 regulated 1-like)
- Fdft1 (farnesyl diphosphate farnesyl transferase 1)
- Drd3 (dopamine receptor D3)
- C1qbp (complement C1q binding protein)
- Dtd1 (D-aminoacyl-tRNA deacylase 1)
- Nme1 (NME/NM23 nucleoside diphosphate kinase 1)
- Sds (serine dehydratase)
- Grb2 (growth factor receptor bound protein 2)
- Plcg1 (phospholipase C, gamma 1)
- Rab11b (RAB11B, member RAS oncogene family)
- Cltb (clathrin, light chain B)
- Nr2f1 (nuclear receptor subfamily 2, group F, member 1)
- Adh4 (alcohol dehydrogenase 4 (class II), pi polypeptide)
- Ufsp2 (UFM1-specific peptidase 2)
- Rab10 (RAB10, member RAS oncogene family)
- Stxbp1 (syntaxin binding protein 1)
- Slc4a2 (solute carrier family 4 member 2)
- Mfge8 (milk fat globule EGF and factor V/VIII domain containing)
- Slc6a17 (solute carrier family 6 member 17)
- Slc32a1 (solute carrier family 32 member 1)
- Agrn (agrin)
- Tnk2 (tyrosine kinase, non-receptor, 2)
- Arpc4 (actin related protein 2/3 complex, subunit 4)
- Prpsap1 (phosphoribosyl pyrophosphate synthetase-associated protein 1)
- Ctsb (cathepsin B)
- Hnrnpd (heterogeneous nuclear ribonucleoprotein D)
- Slc6a1 (solute carrier family 6 member 1)
- Rab6a (RAB6A, member RAS oncogene family)
- Fabp6 (fatty acid binding protein 6)
- Serbp1 (Serpine1 mRNA binding protein 1)
- Hyou1 (hypoxia up-regulated 1)
- Dpysl2 (dihydropyrimidinase-like 2)
- Nf1 (neurofibromin 1)
- Acsl3 (acyl-CoA synthetase long-chain family member 3)
- Rabep1 (rabaptin, RAB GTPase binding effector protein 1)
- Hsph1 (heat shock protein family H (Hsp110) member 1)
- Gpr161 (G protein-coupled receptor 161)
- Pdia6 (protein disulfide isomerase family A, member 6)
- Pmpcb (peptidase, mitochondrial processing subunit beta)
- Trim8 (tripartite motif-containing 8)
- Erp29 (endoplasmic reticulum protein 29)
- Ptprs (protein tyrosine phosphatase, receptor type, S)
- Mapk8ip2 (mitogen-activated protein kinase 8 interacting protein 2)
- Ccne1 (cyclin E1)
- Serinc3 (serine incorporator 3)
- Ilkap (ILK associated serine/threonine phosphatase)
- Ylpm1 (YLP motif containing 1)
- Nolc1 (nucleolar and coiled-body phosphoprotein 1)
- Nucb1 (nucleobindin 1)
- Rcn2 (reticulocalbin 2)
- Dync1i1 (dynein cytoplasmic 1 intermediate chain 1)
- Lpl (lipoprotein lipase)
